Organism: Mus musculus
Source: miEAA, GO Annotations indirect mature

microRNAs (3):
mmu-miR-107-3p, mmu-miR-195a-5p, mmu-miR-34b-5p

microRNA set: response to 5-fluorouracil (GO:0036275)
